# PMC8926248-pone.0264138.s001.docx-1-ABL1 ABL1

Organism: Homo sapiens
Source: Enrichr library Rummagene kinases
Set type: gene sets mined from supplementary tables of open-access papers
Resource: https://rummagene.com/

Genes (28):
- BCORL1 (BCL6 corepressor like 1)
- BCOR (BCL6 corepressor)
- BARD1 (BRCA1 associated RING domain 1)
- BCL2L2 (BCL2 like 2)
- BCL6 (BCL6 transcription repressor)
- AXL (AXL receptor tyrosine kinase)
- AR (androgen receptor)
- BAP1 (BRCA1 associated deubiquitinase 1)
- ASXL1 (ASXL transcriptional regulator 1)
- AXIN1 (axin 1)
- AKT3 (AKT serine/threonine kinase 3)
- AKT1 (AKT serine/threonine kinase 1)
- APC (APC regulator of Wnt signaling pathway)
- AKT2 (AKT serine/threonine kinase 2)
- ATRX (ATRX chromatin remodeler)
- ACVR1B (activin A receptor type 1B)
- ARID1A (AT-rich interaction domain 1A)
- ARAF (A-Raf proto-oncogene, serine/threonine kinase)
- AURKA (aurora kinase A)
- ALOX12B (arachidonate 12-lipoxygenase, 12R type)
- BCL2 (BCL2 apoptosis regulator)
- BCL2L1 (BCL2 like 1)
- ATM (ATM serine/threonine kinase)
- ATR (ATR checkpoint kinase)
- ARFRP1 (ARF related protein 1)
- AMER1 (APC membrane recruitment protein 1)
- AURKB (aurora kinase B)
- ALK (ALK receptor tyrosine kinase)

Study: PMC8926248
